Coats disease
Homo sapiens, Enrichr library Jensen DISEASES

Set type: genes associated with a disease
Resource: http://diseases.jensenlab.org/

Genes (13):
AGGF1 CRB1 CRYZL1 CTC1 FZD4 GCNT2 GLMN LRP5 NDP RCBTB1 RS1 TSPAN12 VEGFA
